Organism: Drosophila melanogaster
Source: FlyBase phenotype annotations (phenotypic class, or the anatomical structure affected)

Genes whose perturbation gives this phenotype (3):
- en (engrailed): en<1> PMID:8482414
- fu (fused): fu<1> PMID:8482414
- hh (hedgehog): hh<bar3> PMID:8482414

Phenotype: mesothoracic tarsal bristle longitudinal row 2.5
Longitudinal bractless bristle row of the adult tarsi of the mesothoracic leg. It is posterior to row 2, in a posterior position.
Identifier: FBbt:00004397
Parent terms: is a mesothoracic tarsal bristle longitudinal row
